NDUFB7
Homo sapiens, Harmonizome dataset Pathway Commons Protein-Protein Interactions

NADH dehydrogenase (ubiquinone) 1 beta subcomplex, 7, 18kDa. The protein encoded by this gene is a subunit of the multisubunit NADH:ubiquinone oxidoreductase (complex I). Mammalian complex I is composed of 45 different subunits. It is located at the mitochondrial inner membrane. This protein has NADH dehydrogenase activity and oxidoreductase activity. It transfers electrons from NADH to the respiratory chain. The immediate electron acceptor for the enzyme is believed to be ubiquinone. [provided by RefSeq, Jul 2008] (NCBI Entrez Gene Database, 4713)

Link: http://www.ncbi.nlm.nih.gov/gene/4713
Set type: interacting protein
Association: protein-protein associations from low-throughput or high-throughput protein-protein interaction data
Measurement: association by data aggregation

Genes (42):
CAPN1, CD55, CKAP4, COXFA4, HSPA1L, LAMTOR3, MAK, MLKL, MPV17, MRPL58, NDUFA10, NDUFA11, NDUFA12, NDUFA13, NDUFA2, NDUFA5, NDUFA6, NDUFA7, NDUFA8, NDUFA9, NDUFB10, NDUFB11, NDUFB3, NDUFB5, NDUFB8,
NDUFB9, NDUFC2, NDUFS1, NDUFS2, NDUFS3, NDUFS4, NDUFS5, NDUFS6, NDUFS7, NDUFS8, NDUFV1, NDUFV2, NDUFV3, TOMM7, UBC, UQCRQ, ZMPSTE24
